GO term: receptor tyrosine kinase binding
Species: Xenopus laevis
Database: Gene Ontology annotations
Description: Binding to a receptor that possesses protein tyrosine kinase activity.
Identifier: GO:0030971
Parent terms: is a signaling receptor binding; is a protein tyrosine kinase binding
Aspect: molecular function
Evidence codes: IEA electronic annotation

Genes annotated directly: enables, IEA (8):
- alkal1.L (fALK and LTK ligand 1 L homeolog)
- alkal2.L (ALK and LTK ligand 2 L homeolog)
- alkal2.S (ALK and LTK ligand 2 S homeolog)
- artn.L (artemin L homeolog)
- artn.S (artemin S homeolog)
- gdnf.L (glial cell derived neurotrophic factor L homeolog)
- gdnf.S (glial cell derived neurotrophic factor S homeolog)
- mst1.S (macrophage stimulating 1 S homeolog)
